increased miniature inhibitory postsynaptic current amplitude
Mus musculus, Mouse Genome Informatics, Mammalian Phenotype annotations of single-gene genotypes

increase in the size (height or maximum displacement) of the miniature inhibitory postsynaptic current wave

Identifier: MP:0014384
Synonyms: elevated mIPSC amplitude; increased miniature inhibitory post-synaptic current amplitude; increased sIPSC amplitude; increased spontaneous inhibitory post-synaptic current amplitude
Parent terms: is a abnormal miniature inhibitory postsynaptic current amplitude

Genes whose perturbation gives this phenotype (11):
- Nptn (neuroplastin): Nptn<tm1.2Mtg>/Nptn<tm1.2Mtg> PMID:24554721
- Gabrb1 (gamma-aminobutyric acid type A receptor subunit beta 1): Gabrb1<m1Qnma>/Gabrb1<+> PMID:24281383
- Zdhhc7 (zinc finger, DHHC domain containing 7): Zdhhc7<tm1.1Wqz>/Zdhhc7<tm1.1Wqz> PMID:31183559
- Mecp2 (methyl CpG binding protein 2): Mecp2<tm1.1Meg>/Y PMID:21982370
- Cc2d1a (coiled-coil and C2 domain containing 1A): Cc2d1a<tm1Zjc>/Cc2d1a<tm1Zjc> PMID:21273312
- Syngap1 (synaptic Ras GTPase activating protein 1 homolog (rat)): Syngap1<tm1Rlh>/Syngap1<+> PMID:23141534
- Gabrg2 (gamma-aminobutyric acid type A receptor, subunit gamma 2): Gabrg2<tm1.1Stmo>/Gabrg2<+> PMID:19903874
- Eif4ebp2 (eukaryotic translation initiation factor 4E binding protein 2): Eif4ebp2<tm1Klan>/Eif4ebp2<tm1Klan> PMID:23172145
- Grid2 (glutamate receptor, ionotropic, delta 2): Grid2<tm1Mim>/Grid2<tm1Mim> PMID:15574740
- Eif4g1 (eukaryotic translation initiation factor 4, gamma 1): Eif4g1<em1Bjbl>/Eif4g1<em1Bjbl> PMID:31999954
- n-TRtct5 (nuclear encoded tRNA arginine 5 (anticodon TCT)): n-TRtct5<tm2.1Slac>/n-TRtct5<tm2.1Slac> PMID:32853550
